Organism: Homo sapiens
Source: ChEA3, GTEx co-expression library
Content: the 300 genes whose expression follows the factor's most closely across GTEx samples

Co-expressed genes (300):
ZNF112 ZNF879 ZNF202 MGA NCOA5 ZNF354C ZNF197 SMAD4 ICE1 ZNF527 ZNF507 DGCR8 ZNF7 ZNF662 RPRD2 ELP2 LATS1 ZNF501 ZNF596 ZNF599 ZNF32-AS2 ZNF140 ZSCAN12 ZFP37 CCDC66
ZNF75A TSEN2 ZNF132 ZNF16 THUMPD1 TRMT5 EIF2B1 MAP4K3 KRIT1 CDK13 NUP54 RAB4B TSTD2 SMARCAD1 TASOR2 TNRC6A DHX29 RALGAPB ZNF614 EP400 ZNF268 PREX1 U2SURP ADNP ZNF175
SETD2 ZFP2 ZNF181 INO80 ZNF343 NEK9 RYK RRN3 RBBP6 TAF1 ZNF577 YTHDC2 TEX10 ZNF491 ZNF420 ZSCAN21 PCID2 DROSHA RIF1 YAE1 MAST3 ZNF549 SETD6 CHST11 METTL16
CAPN7 KIF21B REV1 KMT5B ZMYM1 GTF3C4 ZNF180 METTL14 THAP6 GOSR1 ZNF134 SDAD1 ZNF790 DDX42 SHPRH LRRC41 ZNF347 NOM1 IRAK1BP1 BOD1 THUMPD2 SETD1A EP300 TRMT13 LARS1
ZNF300 TRIP11 ZNF239 ARL8A SCAF8 ZNF567 SLC2A6 PRPF8 KANSL3 INTS11 ZNF17 ZNF585B GPATCH8 NUP133 NAE1 ZBED5 ZNF133 MAPK3 AASDH ZZZ3 LINC00667 TAF4 ZNF45 SUN1 ASH1L
RBFOX2 BTBD7 UBN2 NGDN ZNF77 ZNF582 SNX10 ZSCAN9 WDR33 SMG1 TTC21B CDKN2D CREBBP MATK ZBTB8A CYTH1 UTP20 ZNF528 ZNF454 RMP64 ZFP30 ZSCAN25 HEATR6 ATOSB KANSL2
DET1 ZNF606 ERCC3 PRP4K ZBTB26 CEP95 USP19 LTN1 GDNF-AS1 ZNF337 ZNF594 ZNF510 PBRM1 C19orf44 GCN1 FAN1 ZNF790-AS1 TCERG1 TRIM32 EPC1 VIRMA TUT4 ZFX ZCCHC4 ZNF354B
CHERP ZNF214 AIRIM ZNF623 CD86 CHD9 CASP8AP2 GCFC2 BRD1 ZIK1 PRPF39 NSD1 PAXIP1 SENP6 CFL1 ST8SIA4 ZNF311 USP45 ZNF286B CLOCK ZNF605 CORO7 FAM133B SUSD1 EPC2
MTREX MTNAP1 ZMYM4 PYGO1 ZBTB35 GTF2IRD2B MTX3 RPAP2 ZXDA KLHL20 GAS1RR ZNF568 LSM14A MED17 ERCC6L2 ZNF551 PSMB10 PRIMPOL NPL RIOK2 FZD7 VPS54 SIRT1 MORC2 TMC6
KRR1 SEC22A CDC42SE2 GTF2IRD2 SKIC3 DCAF8 PDE6C OSTF1 NOL9 ZNF496 ZNF461 NTNG2 BCL9 TSC2 WDR75 NUP160 KCNAB2 TRMT44 HAVCR2 MKS1 ZNF320 ZC3H4 PTPRE PCGF6 SPIN3
TAS2R5 ERCC4 YLPM1 CRAMP1 NUMA1 NFIC TRAPPC1 RCOR3 SMAD5 ZNF37A ZNF418 ZCCHC8 ZNF566 PMS1 TIGD7 EIF2B4 ZNF302 WDR35 NR2C1 ZSCAN26 PPP6R3 HCG11 MAP3K4 ZNF251 RERE
RRP15 SRCAP BDP1 KLHL6 ADAP1 LTV1 LILRB4 FMNL1 SH3KBP1 PITPNM1 ZNF644 NOL11 NFX1 ZBED8L PCDHB18P GRB2 ALKBH8 METAP1D ZNF638 PTPN14 GFOD3P RAD50 GAB2 ZNF518B PHF2

Transcription factor: ZNF502 (zinc finger protein 502)
